Organism: Macaca mulatta
Source: Gene Ontology annotations
Aspect: biological process
Evidence codes: IEA electronic annotation

Genes annotated directly (1):
- SMO (smoothened, frizzled class receptor): involved in, IEA

Further genes annotated to more specific terms (4):
- BMP2 (bone morphogenetic protein 2)
- BMP4 (bone morphogenetic protein 4)
- GATA5 (GATA binding protein 5)
- MESP1 (mesoderm posterior bHLH transcription factor 1)

GO term: regulation of heart morphogenesis
Any process that modulates the frequency, rate or extent of heart morphogenesis.
Identifier: GO:2000826
Parent terms: is a regulation of animal organ morphogenesis
Regulates: regulates heart morphogenesis
Child terms with annotated genes: heart induction (4)
